MED12 (mediator complex subunit 12) (part 2 of 7)
Homo sapiens, GTRD 20.06

Method: at least one ChIP-seq meta-cluster of the factor in the promoter, -1000 to +100 bp from the transcription start site

Bound genes, continued:
MSRB1, ENSG00000228801, MTMR12, B3GNT2, MORC2, AL162274.1, NDUFAF2, UBL5, IL1RAP, FMNL3, THADA, TBC1D20, ENSG00000234813, KLHL8, RC3H2, MAP3K12, RNY4P20, MYLK, APOBEC3D, SLC9A9, CFAP418, LINC02259, PCOLCE, CA5B, ACOT8,
ENSG00000259301, ZNF107, MT-CO1, ENSG00000279840, ZNF576, GPC4, SDR39U1, SNORD48, CACYBP, RPE, BIRC6, OCEL1, LINC01812, RUVBL2P1, AL589843.1, GKAP1, ELP6, DPM1, TNFSF12-TNFSF13, EXD3, ANAPC7, AL162595.2, AC087500.2, ENSG00000272662, AL359643.2,
SGO1, PAK4, H3-3A, ENSG00000228242, MIR4795, TOE1, ENSG00000260618, ENSG00000242737, ANKRD50, IRF2BPL, DLD, RARG, USB1, TRAPPC8, PWWP3B, SSBP4, ENSG00000188831, AC051619.8, CTPS1, SLC4A2, EMC7, CFAP20, DBP, PIGF, ENSG00000260170,
ENSG00000279048, ALOX5AP, MAPKAPK2, CCDC40, PELI3, LINC02265, NCOA1, LACTB2-AS1, CCDC171, RNA5SP492, ENSG00000250400, SYN1, FUBP3, SF3B3, ZNF564, GPX3, CDC25C, AL138963.1, IFNAR2, VKORC1, HAAO, DYNLRB2, UBL3, RNU6-414P, RPL7P25,
MIR4289, ENSG00000273998, CTBP1-DT, NATD1, OSBPL6, ENSG00000269533, AC093157.2, AC012557.2, TMOD1, FBLN7, WWOX, DZANK1, DNAJB2, IREB2, GNG4, SCG3, ENSG00000250629, ENSG00000247317, MAN1A1, PDZRN3, TLE6, ENSG00000253266, SAMD8, ARFGAP3, SHROOM3,
MIR1915HG, PDLIM1, PCDHB15, LOC124900556, EML6, CEP72, ZNF582, AL360182.2, ZSWIM9, GBP5, LINC01916, CDKL1, RNA5SP134, ENSG00000214826, HIPK1, NEK8, ENTR1, MBIP, ENSG00000262561, LINC01990, ENSG00000259521, AASS, STAG1-DT, RPS27P16, BROX,
TNNI3K, ADAMTSL5, PROX1, GUSBP1, ENSG00000250349, ENSG00000254388, TRAJ53, PNMT, ALS2, SAFB2, ENSG00000273142, ENSG00000258793, TYW1, MARCKS, POLI, MAP2, GANAB, SLC37A1, ING2-DT, IFT38, ZFP14, PID1, DAD1, OLFM1, NSMCE1-DT,
TRAPPC5, MDN1, NUDT15, AKAP1, AP005131.2, THBS3-AS1, LDHA, IZUMO1, XPO1, ENSG00000225981, CDK6, PMS2P4, DNAAF3, GALNT18, RANBP2, ZBBX, ZNF585A, CMTR1, PNRC2, NUMA1-AS1, PITPNM3, RPL39P28, AC091062.1, SESN2, AFAP1L1,
AC008991.1, LRRK2, POFUT1, RAB35-AS1, ZNF577, STARD8, KDM6A, STARD13, CHEK1, PAX4, ZNF429, NKAIN4, LIN52, MSANTD4, ING4, MTRF1L, ACER2, LOC107985020, MAP1A, PEX26, SMC5, ENSG00000237704, LOC100507250, MNMIP1, NCAPG,
WDR82, AHCYP5, QSOX2, RABGAP1L, NDUFA12, NPHP4, POGLUT2, LAMA4, HTATIP2, ANKRD13D, AL138831.1, RIC8B, DQX1, GNA15-DT, NBAS, CUEDC1, LOC101928796, TPP2, MAGI3, ENSG00000241456, TRAF3IP2, AC100793.2, LINC01500, MIR6783, ENSG00000226363,
TYW2, GEMIN2, PELO-AS1, SIVA1, ENSG00000270419, AP003354.1, ABR, ADAMTS7P4, S1PR1, HSPA6, AC096631.1, NOD1, AL391069.3, LOC124906379, ZNF568, ENSG00000270562, ZCCHC10, ATP6V0E2-AS1, SQSTM1, AL121929.2, WWTR1, NYNRIN, DPF3, AL109945.1, CORO7,
AL354984.1, DPH5, TM9SF1, GLCCI1, PTN, SAMMSON, DDX39B-AS1, ZEB1, LINC03109, AC093249.2, TANC2, YPEL4, RPS6KA2-IT1, LOC101929566, POLRMT, ENSG00000229325, CHMP6, THAP2, TLCD2, CZIB-DT, GAK, ENSG00000275559, MANSC1, ENSG00000261886, MSI2,
U2AF1L4, COTL1, NPEPPSP1, FAM168B, HSP90AA1, GPX2, MRPS17, KIF12, GUF1, CYP1B1, ENY2, BAIAP2, ZDHHC24, SORBS3, COX6CP7, SETD4, EMC2, MED4, P2RX6, DNAJC14, WSB1, FRMD6-AS1, BNIP3P11, ENSG00000266865, LINC01436,
AJM1, LOC124902477, NECTIN1, ENSG00000151067, ENSG00000257327, MTTP, ENSG00000253582, METRNL, P3H2, ENSG00000230630, IFT54, ENSG00000266950, MYL6B-AS1, CLU, HOXA10-HOXA9, CLMP, ENSG00000226032, CTNNAL1, PDE4A, ARFGEF1-DT, HEATR1, RBCK1, CYB5R2, ENSG00000229931, COL6A1,
BCL2L13, AC111170.1, TP53RK, HCN3, FGF12, CDKN2B, WARS2, PSMB8, TMEM43, LZTFL1, COX10, ENSG00000223962, LPIN1, C3orf22, RNF4, HNRNPD, OCIAD1, ATF6, SAT1, AL138899.1, SHMT2, GPRC5B, NUAK2, Telomerase-vert, AC108673.2,
LINC02951, PDLIM5, SNRPN, PEX5, HMGCS1, SRGAP3-AS3, PDP1, MCMBP, AC109495.1, PTTG1, FAM221A, VXN, NPEPPS, CCT6A, SNORA44, LACTB, BRCA1, RABEP1, ENSG00000259354, NECTIN3, ENSG00000226965, LAMTOR2, KIF1A, HEXIM2, TACR2,
MUC1, PTPN13, SLC7A11, IRF2BP2, Z93930.3, ENSG00000261553, ENSG00000251301, ENSG00000224080, GPR87, ACSL3, ENSG00000258653, ALK, CACNA2D4, CHPF2, BRIX1, MINK1, PGP, ENSG00000232240, KCND3, LINC01915, ADGRL4, MSI1, KGD4, SUPV3L1, SP3,
RPSAP31, MEIS1, MFF, Z97200.1, PDE1C, CATSPERG, TFG, SLC9C2, AP001208.1, NDUFV1-DT, MICALL2, PHF21A, GSS, POLR2G, EMX2, DHX8, RAI14, ELP4, ZNF395, LOC124903031, TMEM41B, EXTL1, ADCY6-DT, TXNDC8, AC020765.2,
ARCN1, GOLGA2P9, SELENOF, TTC7B-AS1, LMLN, KDM7A-DT, NTN1, POLDIP3, TMEM220-AS1, AC124276.1, RER1, AC026992.1, CYSTM1, TBC1D16, DYRK4, ZSCAN5A-AS1, ARFGAP1, AGPAT1, PCYT1A, RASIP1, SLC25A40, PDLIM7, SKIC3, INTS4, SAPCD1,
OSER1, LNP1, HMGCLL1, NFE2L2, ENSG00000255027, KCNMA1-AS1, ZNF165, CGRRF1, LSS, MAST3, MIR548AA1, CPSF2, POU5F1, RBMS2, EXO5, RANBP17, SAMD4A, TBC1D9B, ZNF446, ENSG00000126861, ENSG00000278813, ENSG00000253553, LINC01504, CPA6, AP3M1,
C7orf57, BACH2, RFX5-AS1, ALAS1, ENSG00000235888, SMC1B, XAB2, CWF19L2, IL18BP, DYNC1LI1, TTC9-DT, DDHD1-DT, NOPCHAP1, RNU6-518P, ENSG00000279993, AL365356.3, ZNF326, DBN1, FOCAD, LINC00908, NOVA1-DT, RNF146, TP53INP1, ENSG00000227008, RBM41,
NCAM1, ENSG00000277994, EEF1AKMT2, CLEC3B, COA1, COPS2, SNCG, HEATR5A-DT, ENSG00000279587, SECISBP2, MIR3650, AL121906.1, AMDHD2, TRIB3, SLC49A3, CNEP1R1, BCL2L2-PABPN1, NQO2, SELPLG, COQ10B, EGFLAM-AS5, RAB5B, STARD3NL, VDAC1, AC090227.3,
GATA2, BET1L, LOC101929130, ENSG00000253923, ARHGAP18, AAMP, CRYBB2P1, AC233992.3, MIR4789, FOXK1, LYVE1, MAFF, LRIG1, ENSG00000277831, FGF2, NAMPT-AS1, R3HCC1, PFKL, MYG1, PRAF2, DUSP14, MVK, ENSG00000280132, LINC01470, FAM193A,
RNU6-179P, CFAP44, IL6R, PCBD2, ENSG00000232089, AL135818.2, AC068831.6, SLC25A36, AL512506.1, SPACA9, ZC3H7B, WARS1, NUCKS1, CARD10, MIRLET7I, RUMY1, HACD4, RBMS3-AS3, ENSG00000277524, ENSG00000267827, TMA7, TLE3, ENSG00000259562, ZNF638, CHD9,
ENSG00000258531, SLC12A9-AS1, AP000781.1, GATAD1, MBOAT2, TAF13, LNCOG, VAMP5, Z97205.2, ENSG00000242687, PLS1P1, COX7C, FMOD, LINC00452, SNHG19, AC112219.2, ENSG00000255872, ZNF652-AS1, ENSG00000258859, MIR4736, LRP2BP, LINC01359, NUDT1, HAUS1, LINC00283,
RNU4-40P, STAT2, WWC2, TAFA4, YBX1, DENND10, CRBN, SUCLG2-DT, LOC101927727, PTBP1, LPIN3, ENSG00000279879, ATF2, GAS1, ZNF641, GPR21, XKR7, FAM149B1, BRSK2, ENSG00000267173, ENSG00000229922, ZNF749, KTI12, SLC4A7, SS18,
PTK6, CEP120, MRPS34, SIPA1L3, CKMT2, MAIP1, ENSG00000245958, ENSG00000223791, ZNF121, TRIQK, TTC5, GPS2, AP1G1, ENSG00000251445, CLCN5, ERCC3, UBR2, PCDH9, TARID, GPKOW, ZNF615, ENSG00000227492, RTKN, RNASEH1, AC145124.1,
AC010768.2, SAMSN1, LOC100131496, IMMT, DRAP1, ARNT2, STK24, P2RY14, NFATC1, TTC33, IPO9, PDCD6IP, ENSG00000260488, NDUFB11, AC245052.7, POLR2E, SENP7, DAPK1, PAFAH1B2, ZMYM1, AL356289.1, UBXN2B, HLA-C, PXDN, FBXL19,
NBEAL1, GNA14, AC064801.1, ACTN1, ENSG00000276496, TUBGCP2, HRK, ENSG00000224208, ALDH7A1, PGM3, MAP4K3, C1orf174, ENSG00000232788, TMEM219, HLA-L, COX7A2L, HAPLN3, POLR2F, ACP1, THTPA, CAB39, NR2F2-AS1, WDR44, AC024575.1, AC083862.2,
POC1B-GALNT4, NUCB1, SDSL, E2F4, ESPL1, CIAO2B, ZDHHC16, POLDIP2, NOP2, SND1, AC008738.1, GSK3B, ANXA4, PRELID1, BTN2A2, SEPTIN5, LINC00682, FAM53B-AS1, OPN3, BLZF1, LINC01228, IL9RP6, MAN1A2, TUBGCP4, SH3BP4,
OSR2, URM1, ZNF628, OR2U2P, ENSG00000283220, DDX11, AKR1A1, FGFBP3, AC114803.1, MAT2A, HEMGN, AC135050.5, OIP5-AS1, PML, PTRH2, MINDY1, SLC44A3, IFFO2, TSLIG3C, ENSG00000227508, PPIE, MIR5091, LINC02941, ADAM11, EXOC7,
DUS4L, CCDC88A, ALDH1B1, LINC01303, ATXN1, ENSG00000255968, ATP6V0A1, ZNF354C, LSM10, NIT2, SLC35G2, MXRA8, WSCD2, WARS2-AS1, AC124067.1, SYK, USP49, MUL1, ANO4, SPATA33, ITFG2-AS1, ENSG00000249721, AC134043.2, SNX30, MMADHC,
VSIG10, EFCAB11, MRPL44, ENSG00000248236, ITGA3, AC080129.1, PGRMC2, ATL3, BMP6, ENAH, TIMELESS, ENSG00000218672, ZSWIM6, GPALPP1, ECT2, U6, BORA, AC119677.1, NFYB, FAM86DP, ZNF25, POLR3E, NASP, AC044784.1, PREX1,
MRPS31P5, LNPK, ENSG00000213228, CTSS, LINC01134, RPGRIP1, ENSG00000224407, SRRM2-AS1, TMEM39A, NFKBIB, AC024451.4, AC026414.1, EEF1B2, ENSG00000272994, ANKRD11-AS3, ARL6IP5, MYZAP, GPRC5A, ZNF837, RPP40, FURIN, GHRHR, MBD6, CAPN15, AC002456.1,
RAB8B, RPL36A, STT3B, NRARP, SLC20A1, ENSG00000280129, COL16A1, MYH16, RNU6-716P, RECQL, SV2C, LY96, ENSG00000196593, AL118558.3, HDAC5, IDH1-AS1, HCFC2, PPIEL, AMOT, NCLN, SSU72, ACAT1, IST1, SFXN2, KIAA0825,
LINC01270, ZNF510, ENSG00000229388, HOXB2, ZNF655, SWT1, TMOD3, C1orf21, SDC2, FAM161A, FOXN2, LINC01770, DNAJC15, STXBP5L, NAA16, RNU4-20P, BIRC7, DUOXA1, PLEKHG3, CCR6, VCF2, WDR35-DT, DMXL2, PLA2G4A, AC120498.9,
CD34, FBN1-DT, HDAC7, PDZD7, EPC1-AS1, APOL3, GORAB, ACSS2, ENSG00000280439, NXNL2, PUS3, CIC, EZR, ZNF461, LMAN2, CHRNB4, VMO1, H2BC27P, ENSG00000224441, DICER1-AS1, CHCHD4, RPS17, SLC39A10, AL136982.7, BTD,
MTMR4, PER1, RBM45, MLF1, LINC02579, LINC00504, NME3, CEP41, CHD1, SNAP29, WDR25, AC087276.2, UEVLD, OGFOD2, TJP3, HERC3, ENSG00000280104, CCNJ, KY, VPS51, LINC00896, ABALON, SYNJ2BP-COX16, NKIRAS2, TAGLN2,
AC013451.2, AF129408.1, FKTN-AS1, NPLOC4, TZMP1, DDOST, REXO2, H6PD, PAX1, CNOT4, C1S, ENSG00000232912, LIAS, WDR89, CTNNBIP1, CNDP2, CCDC82, ENSG00000206828, PSMD3, TCEANC2, MUTYH, PARN, MT1A, HMGCL, PLEKHG5,
AC026316.2, SLC35B4, MIR4434, AP4E1, Z82244.2, CNP, ABHD10, CIAO3, RNASEH2C, ATG4C, HLA-DPA1, ENSG00000232162, ADRA1A, PIMREG, TACC2, SLC25A26, ENSA, FYB1, CLK3, ENSG00000230671, Metazoa_SRP, SH3GL1, S100A4, TAF5, DNAJB5-DT,
AC005180.1, USH2A-AS2, RAB39B, FGD6, ENSG00000229276, LINC01914, ENSG00000145075, TMEM129, AC023469.2, KCNH2, RCN1, JMJD8, ZMAT3, ENSG00000265818, ENSG00000246263, ACP2, BRAT1, PPP2R3A, AC022395.1, AC008443.4, RFC1, ENSG00000230695, PRKACA, SUSD1, JPH3,
AC067817.2, MSH2, KRABD5, AGBL5-AS1, ZNF19, COPS6, COPB1, CILK1, AMPD1, COG1, MED9, SLC24A3-AS1, ENSG00000212978, MARCHF6-DT, AKIP1, ANKRD34A, INO80B-WBP1, GGA3, GPR39, DISC1, GAB1, ASPA, TPM2, ENSG00000225216, AC009159.2,
SGMS1, RNU1-1, ALKBH7, ENSG00000203321, SHCBP1, NPAT, SLC31A1, CDC42BPA, DAB2IP, ANAPC16, ZMIZ1, NUP188, RND1, AP1AR, TRUB2, ZNF514, ZFP28, NEMF, AQP7, AC090607.5, ZNF613, SPEN, ADAMTS9-AS1, ENSG00000268564, ASIC1,
RNY1P12, SH3TC2-DT, ZNF302, MTCH1, GATB, PIK3R3, TLR1, RSAD1, PARVB, LINC02261, RORA-AS1, LOC102723413, LINC02003, IGF1, AC006482.1, MED30, PITPNB, SEMA6A, GOT1-DT, LINC01635, AC005757.1, LOC124904890, SYT8, SPDL1, IGLJCOR18,
CCDC106, ENSG00000267402, PCDHGC3, TRAV6, KRT18P63, CDC16, SUMF2, NPDC1, UQCR10, LINC02202, ACYP1, RMND1, ABHD3, JUNB, ENSG00000257169, NIPAL3, CD81, ENSG00000282836, ENSG00000111780, RNA5SP155, PIGC, TSPAN17, ENSG00000223813, IBA57-DT, MTCO2P4,
PXN, PARP6, GINS4, SPACA5, MIR3074, NDUFA5, BABAM2, CDC37L1-DT, SLC17A7, LGALS8-AS1, CEP170, CEP68, ENSG00000272172, NKAP, MRTFA, ENSG00000280426, RNU5E-4P, PARP8, CROCCP3, OSCAR, TNFRSF8, EMC1, MAEA, ENSG00000258285, H2BC8,
SNX9, ENSG00000269082, NME1, PDCD6, EIF5A2, AC005381.1, HMGB1P34, ENSG00000234323, CCR10, FAM78B, PKNOX2-DT, RBMS3-AS2, C1QB, TRAJ42, ZNF182, TMEM273, ENSG00000239569, PDE8A, ENSG00000249494, UBN1, ELK3, ZNF688, TRIM8, SKA2, RMP64,
CAMK2A, MB, CEP350, PRMT2IP, NDUFA2, ZBTB21, AC009126.1, RNU6-90P, ENSG00000280530, ENSG00000259132, ARMH4, RAB11FIP1, AL592424.1, AC120053.1, DNAJB12, FMC1-LUC7L2, LEMD1-AS1, TMTC1, LY6K, CD68, CALCRL, DDX39A, EHMT2, IARS2, AC106892.1,
STAT6, ADPRM, PHF23, ATP2B1, CDC42BPB, MLEC, ENSG00000279422, LRRC23, SEC22C, YWHAG, LINC00606, SPATA17, MIR6853, DBF4B, ZNF793-AS1, ENSG00000267751, VNN2, NOCT, EEFSEC, AC009093.2, PPP6R2, LHX1, ENSG00000225039, ENSG00000279581, PPIP5K2,
ATIC, MIR4536-1, MRTO4, CLIP1, IFIT1, RBP1, LIN7B, NANP, EXOSC9, THEM6, HLA-DQB1, LNX2, POGLUT1, PJA2, CDCA7L, PTPN23, OASL2P, FGD3, MYL3, RPL7AP44, SMIM13, MPST, ARSK, SLC25A45, VEGFB,
SNAPIN, AL137026.1, ENSG00000258851, COQ7, LSM2, MMP2, LINC01550, RNU6-559P, CD226, FAM228B, ZHX3, LOC105373953, TRIM39, AL358393.1, RPRD2, NKAPD1, AL358790.1, ENSG00000234775, LINC02217, SNORD25, ZNF850, HIVEP1, ENSG00000268744, BBS7, ARMC6,
ENSG00000234624, ENSG00000259348, ANKDD1A, SMUG1, VTCN1, KLF3, ZHX2, AF124730.1, PUS7L, ARPC5, ENSG00000228667, BOK, ARHGEF17-AS1, SPATA41, HCCS, CYB5D2, RAD50, HDAC11, ARL1, MS4A4A, LINC00473, TSR1, ENSG00000258017, RIN2, C1QA,
STRIP1, CASQ1, ZDHHC6, PAIP2B, ENOSF1, FBXO43, CDS2, ENSG00000278885, RNA5SP476, SLC25A23, SSR4P1, CENPP, VANGL1, DGLUCY, ENSG00000260249, MAGED1, YPEL3-DT, ENSG00000224669, ZNF559, ENSG00000203709, SEC22B, CYB5R5, RPL32, Z98752.4, TRIM24,
GPRC5D-AS1, BOD1, AC001226.1, TRPC2, AC011731.1, LIPA, RNU7-116P, AGAP2, ENSG00000220139, GAL3ST3, ENSG00000258982, GSPT2, GGNBP2, SLC1A2-AS1, TSEN34, AKR1C3, SYN3, CSRNP3, ENSG00000227212, PFKM, FRA10AC1, GTPBP6, PDK2, RPRM, TIMM17B,
UGGT2, M6PR, POM121L2, FAT2, ENSG00000237606, RPLP1, CHERP, LINC02613, RBM15, SNORD36B, ENSG00000267082, FOXJ3, NDST2, JCAD, ENSG00000223812, HBS1L, DOLK, ENSG00000237074, RAD52, CD163L1, FAM111A, ENSG00000163156, BACE1, ENSG00000231770, ZIK1,
AL133372.2, C6orf132, KU-MEL-3, ENSG00000236008, TAF7, ECM2, ITK, LYNX1, UBE2Q2P1, TRAPPC9, CCPG1, DTX3, MAP3K4-AS1, ENSG00000243538, RNA5SP290, MIR3180-5, TRAK2, RGS14, HLCS, UCHL3, ZBTB43, SHLD1, SLC4A10, DAP, SERTAD1,
CCNB2, DOCK6, NEIL2, SNORA24, WHR1, LOC124902709, MATCAP1, MIR1-1HG, C4orf36, ALG3, UGDH, ASCC1, PRELID3A, PDE7A, TDRD3, TDRD10, TSPAN2, LOC100130268, RHOQ, ENSG00000256837, ATXN3, FANCD2, ENSG00000236354, NFYA, RUFY3,
MLXIP, ENSG00000271002, MCL1, AMFR, ENSG00000272145, MIAT, DMAC2, DLX2-DT, ZNF703, JAM2, AC025521.1, GOLGA2, ENSG00000251523, ARL4C, AL355607.1, DGKZ, TAF1A, RAB6A, OAZ2, ARHGEF10, AC064805.1, BCAS3, THAP4, GPR137B, CADPS2,
SLC35F5, COX6A1, ZNF175, RPS2P23, AC002470.1, OGFOD3, SMIM3, ADO, ENSG00000228616, PTCD3, MIR1284, METTL26, ZNF799, AC073389.1, CLGN, DNAJB4, RNASE11, CDK6-AS1, KRT13, SMYD5, FOSL1, HEPH, ENSG00000236153, IFT43, AC090236.2,
ZNF503, AL133346.1, MAST2, ENSG00000223768, IVD, NMRAL1, RNA5SP372, CD46P1, MRPL20, KCNMA1, RPL38, PRUNE2, AL499627.1, ME3, UQCRC2, PNN, NPTX2, AEBP2, LINC00869, GRAMD4, ZSCAN31, AL390728.5, INO80D, MIR4711, UNKL,
CCNC, ZNF211, LINC00877, ATP6V0A2, LINC02172, LINC02731, ENSG00000279613, RAB34, TEAD1, AC004528.2, C1orf167, TBC1D2, ZNF224, HELZ, MT-TE, CCDC71, BICD1, RAPGEF3, USP27X, PRR5-ARHGAP8, LOC105370024, ENSG00000253181, ZFYVE28, ENSG00000279243, MCM10,
CDK18, HJV, RTCA, ZNF704, C1QTNF8, KRT24, RN7SL211P, SARNP, SUSD3, RNF144A, AL353803.4, FCHO1, ENSG00000235415, FHIP1B, RCC2, DRC3, NTNG1, USP13, ENSG00000279231, TCERG1, PSME3IP1, ENSG00000250727, AC091979.2, MYH9, SMIM10L1,
AL360093.1, AC105137.2, RNA5SP395, GLIPR1, LINC01252, ENSG00000263307, ABCG2, AFG3L2, TBCD, CAVIN1, ENSG00000277653, MANBAL, RXFP4, ENSG00000156273, TIMM21, PTOV1-AS1, RNVU1-15, NECTIN1-AS1, PTGES2, ENSG00000254310, CERT1, EGR1, AC021506.1, CFAP57, RMRP,
KAT6A, PSMA3, DR1, H4C8, ENSG00000279161, ACO2, RASA1, RGMA, TTC39B, SRFBP1, DDIT3, IGF1R, MIR589, CX3CL1, SNORA13, ENSG00000212127, NR2F6, CSDE1, CCDC124, MAP1S, KCTD10, EIF2AK2, IKZF2, MORF4L1, SPEG,
SLC10A5, FNTB, ENSG00000277035, FBH1, SPMIP11, ENSG00000235088, AC091588.2, GSDMA, ENSG00000279176, UBTD1, ANGPT1, ENSG00000279753, MIA2-AS1, DNMBP, DHRS4-AS1, MAP3K13, AL592430.2, LARS2, UBE2D1, ENSG00000283196, ENO3, AP000424.2, H2BC9, IQGAP3, MT-ATP8,
PSMD5, TTF1, ATP6V1D, GCOM1, PIKFYVE, GFER, MRPS2, AL031275.1, EXOSC5, SLC24A3, PTCD2, C1RL-AS1, BTBD19, PSMD6-AS1, AC006115.1, VAV2, AC055811.3, LAD1, TRGJP2, WDR70, ENSG00000264971, TADA3, SLC3A2, NPHP3-ACAD11, ARPC2,
ENSG00000197912, SLC26A8, PHOSPHO1, DDX19A, TMEM64, MEMO1P4, CHCHD1, ENSG00000280302, AL136309.4, MECR, TCEAL4, NINJ2, ALDH4A1, ENSG00000228613, IFRD2, BBC3, MANF, MAGI2, LAMA5, AP2S1, MGAT5, ZBTB18, CTSC, ITFG1, LINC02983,
SCAP, ENSG00000220412, NFIC, ENSG00000270977, ISLR2, ZNF470-DT, ARHGDIA, SHBG, KDM2A, AC003685.1, SNW1, THBS4, RNU6-883P, RNF139-DT, MT-ATP6, ZNF250, ENSG00000237586, LINC01271, ENSG00000229220, RPL36AP47, PMPCA, ZSCAN23, AC103925.1, GATC, BORCS5,
AC007881.2, TFB2M, INIP, ENSG00000244265, TLCD3B, ZNF555, ENSG00000198738, EFEMP1, MCOLN1, HAGHL, TUBB8P1, PPAN-P2RY11, GSE1-AS1, PRSS16, NR4A1, RTKN2, FCRL4, ZNF668, VRK1, PCDH12, DENND4A, MDGA1, RAB3GAP2, SMARCA2, FBXO42,
MAPK9, MAD2L2, CITED4, UBE2L6, ATP6V1FP2, AL451085.1, TP53BP1, PRSS35, GCSH, EML3, MINDY2-DT, HYAL2, BICRAL, CD151, LINC01605, AC131235.3, CDKL4, SNRPF, IP6K1, ENSG00000223725, AC095057.2, ENSG00000244286, TK1, AC107294.1, CEMIP2,
POU1F1, FAP, SDK2, PPP2R2B, FYN, ENSG00000253720, ARFGAP2, TYW3, ENSG00000188002, SBNO1-AS1, ENSG00000273155, MKKS, AC008592.2, KLHL28, PPP3CC, TRIB1, NDUFC2, PRKN, POLG-DT, ABI3BP, GPR68, COPS8-DT, FBN1, SLITRK4, BLVRB,
HLA-E, DMWD, ENSG00000248846, KLHDC9, AL358334.3, GALNT14, TNRC18, SMARCAD1, PRR29, AL109614.1, SLC14A2, NUFIP2, KRAS, NUDT13, TMEM150A, CREB3, SCG2, LMO7, REPIN1, ZFP30, TENT4A, PRCD, AGAP3, NDRG2, SEMA4B,
AP3S1, FAM199X, DYNLRB1, SLC15A4, FCHSD1, LOC101927839, MIR7157, ENSG00000264914, AL353651.1, POLR1F, AL162386.2, ERCC6, SNX27, MGME1, DEUP1, RSPH4A, BRD3OS, HMGCR, TBCK, APOLTP, ENSG00000233255, LINC03014, TYRO3, COL25A1, P2RY1,
LINC02538, ENSG00000257894, ENSG00000248993, LARP1, ENSG00000266373, AC026471.1, RPL7P30, IPO13, MICAL3, GON4L, SYT7, DCAKD, RPL17P35, KIF27, ERRFI1, CD59, RNU6-36P, ELOVL5, PBX2, CYB5R4, MIR23B, SLC38A6, WDR1, DPYSL3, NFKB2,
LPAR6, ENSG00000262481, MFN2, CMC2, SNORA74C-1, LINC00654, AL121672.1, POU6F2, WNT7B, PDXDC2P, TCF23, VANGL2, FOXI3, PSMD7-DT, TMEM87A, PHKG1, RPL39L, CDK14, H4C11, ENSG00000254779, SLC35E3, IK, ENSG00000228624, TMEM38A, MIR219A1,
FALEC, STK11, ENSG00000201384, CLIC1, ENSG00000257303, P3H3, ARPC1B, ALOXE3, IMPDH2, NANS, ENSG00000260413, PDGFRB, CIDEC, C1orf21-DT, UBE2E1, NDRG4, BPNT1, HPS1, ERLIN2, ENSG00000203706, DDX46, AC087521.1, IFT56, ENSG00000275693, AC019254.1,
ACIN1, CEP78, ENSG00000233529, PSMD13, PLAGL2, CHMP2B, ENSG00000202260, AC137834.2, DAAM1, AC027307.1, AC105914.2, ENSG00000248821, CEBPG, AC034102.7, DPYSL5, UBE4B, SLC1A5, NFIB, SUV39H2, RNPS1, EPO, MIR3168, FDXR, KIRREL3, SVOPL,
PSMB8-AS1, MED26, LOC105375977, ZNF521, RN7SL108P, IL1R1-AS1, WDR13, GRIK1-AS3, GOLIM4, UBXN7-AS1, NGFR-AS1, MIR548AL, SMIM5, ADNP, LSR, ATP6V1F, ENSG00000271680, AC004080.2, MRPL3, SPON1, ZNF276, TMEM272, MAG, PRC1, DMD,
SAYSD1, UQCRHL, TMEM107, INKA1, SPECC1, CHTOP, ENSG00000280046, LSP1, SNHG11, LRRC2, UCKL1, BCOR, CKAP5, ENSG00000219622, FUS, BACC1, PHC1, NHLRC1, MRPS12, NDUFS2, SPATA6L, ENSG00000179997, NAV2-AS3, PPP4R3B, OXCT1,
PRKCZ, MED24, NOP56, ARHGAP27, ENSG00000259591, CASP1, PLEKHM1, ASF1A, CNPPD1, RHBDF2, RN7SL141P, ENSG00000282988, NACA, LYRM7, ENSG00000283299, GTF2I-AS1, ATP6V0CP3, SNORD95, ISX, ENSG00000267375, RANBP3L, LOC105369736, AC005332.6, SAMD3, KANTR,
CCL28, NEBL, TSPAN6, AKR1B10, MIMT1, PPP1R3C, THBS2, ZBTB35, RNU1-2, SP110, PTPN14, TMT1A, MAZ, ORC2, EMP3, SNORD60, ZC4H2, TUBB2B, AP002892.2, CA11, CCDC83, LSM8, NME6, ZDHHC7, MED6,
BYSL, AL592071.1, SCGB1D2, ENSG00000283189, ZNF654, LMO4, ZNF384, DTNA, ENSG00000273674, LINC01426, LCMT1-AS1, RN7SL653P, LOC105371574, PURA, INTS12, BCORL1, AC015909.4, ENSG00000234509, TSTD3, ABCA7, ENSG00000188280, RNU2-23P, NCAPD2, ALCAM, ZNF26,
SLC9B1, ENSG00000237004, PPP1R10, SNX5P1, ANKRD16, ITGA11, ENSG00000259003, ENSG00000271652, SLC2A4RG, TVP23B, CUL3, RSPH14, BOC, GLO1, ARF4, ZNF285, CEP85L, C3orf38, MRPL58, SNORA62, TMTC3, TMEM253, LOC124900538, CLUH, METTL14-DT,
ENSG00000188365, CAMTA1, BORCS8, COMTD1, TMEM167B, BICRA-AS2, LOC124905119, CAPN10, ESR2, PBRM1, SHOC1, TENM3, SLC6A15, PPM1N, CEBPZOS, PLEKHM3, ZNF496, GHET1, STXBP6, AC005342.1, ENSG00000272192, ENSG00000230910, PSME2P6, ZNF821, CFLAR,
TESK1, RN7SL346P, ENSG00000214106, ARHGAP31, PROS1, AP1B1, KIAA0930, LENG8, MIR550A1, B3GALT9, TIPIN, AC007881.3, C2orf69P4, ZNF256, DDX51, KLLN, RCBTB2, TMEM168, FBXO30, IQSEC2, PELP1-DT, TCOF1, NDFIP2, LINC02044, GTF2IRD1P1,
ANKAR, TRCG1P, RNY3P12, RXFP1, MARK1, GFI1, NPRL3, KMT2B, LOC102723834, DACT3-AS1, CPA4, FPGT, UNC13C, MAGIX, CLUL1, SAMD5, ENSG00000276609, RHBDD3, AC015967.1, PARL, GAS1RR, PUM1, STEAP2-AS1, MARK2P12, LOC107984970,
AC011369.1, SELENOW, ENSG00000235586, ATP8B1, NAGK, ZNF500, NXPE3, POLN, CAGE1, PRKDC, STAB2, ENSG00000272459, ANKHD1-DT, ENSG00000267179, BTN3A2, NGRN, ENSG00000278678, HIST2H2BB, UBXN6, ZNF236-DT, MST1L, ZMYND10, ENSG00000255236, MRPS9, FRG1JP,
CTTNBP2NL, FER1L4, ENSG00000248928, LOC646548, HSPB2, C20orf96, BRIP1, CEP290, PPP1R8, SLC2A13, ALAD, ENSG00000168852, SNRK, LIN7A, EIF3L, ENSG00000280225, C8orf58, ENSG00000233825, LOC388282, RBM18, ISY1, SMIM19, NDUFA8, RALB, UPF3B,
GPR176-DT, PLEKHG7, SSR2, FIG4, ALDH1A1, ENSG00000260093, MIEN1, CNOT7, AL035404.2, PLEKHH2, BRCA2, AL137856.1, ENSG00000213526, H2BC21, KCNAB2, GALK1, ZNF717, MCRS1, MIR199A1, AC015813.1, IQANK1, AC093512.1, CLIC5, RFWD3, SLC25A19,
RIPK1, AKAP9, ENSG00000271335, ENSG00000280187, UNC79, AC068473.5, CLTC, ORAI1, KMT5A, HIPK2, SYNE3, LINC00940, ARL17A, LINC01535, BUD13, NEURL4, PPP1R13B-DT, ENSG00000249590, DLG4, IGFBP5, PECR, ENSG00000280186, SF3B2, DOP1A, EMC4,
PWWP3A, MAP2K3, MAT1A, PITPNA, BAMBI, OSBPL8, AC027373.1, SLC1A3, CEP192, HIST1H3C, GNE, GASK1A, TAGLN, CLCF1, VASP, ZC3H6, CISD2, NDUFA13, MIR3925, AHCYL2, ENSG00000226864, AMPH, ENSG00000237158, RPL32P3, ENSG00000240535,
SRPX2, ZNF653, SPOP, RNU6-268P, FAM171A1, CCN2, UTP11, ATF6-DT, MTX2, CST12P, AC003682.1, LOC101926956, TUT1, UQCRC1, SGPL1, ENSG00000244493, SENP8, JUP, ENSG00000281620, EEF2K, MIR4307HG, COX15, RPL10A, HLA-DMB, ENSG00000274864,
ENSG00000271625, LOC124900366, LRRD1, RINT1, SLCO5A1-AS1, SHARPIN, AC009486.1, USP17L24, ERAL1, VSTM2A-OT1, FAM229A, PREPL, GPN1, LOC124900521, PARPBP, LOC107986951, CCDC85A, TXNDC16, NUP205, AL135746.1, IGFBP3, TOR1A, RASL12, C6orf118, ACLY,
OBSL1, LOC124904582, RNA5SP490, MADCAM1, MRPL38, PPIL6, CCDC85C, ENSG00000263017, PPP3CB, AC018442.2, POGLUT3, STIM2, TOP2B, ENSG00000254333, ZNF587, ENSG00000186369, ACY1, THAP7, HDHD2, NHERF2, RPL4, FOXP4-AS1, NUDT18, ENSG00000245330, ZFR,
RPUSD3, ENSG00000235084, RNU6-1233P, PRRX1, UQCC4, GLYR1, TMEM86A, SLX9, BFAR, LINC00454, ZNHIT6, CRAT, EIF3M, RNU6-433P, ZNF526, SP100, MIR548Z, POLR2J3-UPK3BL2, ANKFY1, RIPOR2, ENSG00000268400, ICAM2, TMX3, MGMT, CARD16,
FARSA, EMSY, MMP19, LEMD1, RPH3AL-AS1, PLEKHF2, NDUFB2, AL354919.1, ENSG00000197536, TTC21A, USP51, ENSG00000259372, SLC11A1, AC021491.1, ENSG00000255400, GREB1, DAPP1, ENSG00000267582, AC083836.1, MYCT1, C19orf12, TSEN54, TMEM242, PRKRA, ENOX1,
FGGY, RYR3-DT, LINC02366, DANCR, TSTD2, CMTM4, KBTBD7, TMEM185B, PYGO2, CREB3L2-AS1, ZMIZ2, AC123912.1, COPE, XIRP1, HMGXB4, MIR135A2, RAB7B, PSMA2, ENSG00000256540, LINC00921, MIB2, ENSG00000232608, ENSG00000256083, ENSG00000231856, GALNT17,
HMGB1P43, AL450313.1, DOHH, TMEM147, RBM27, ADGRF1, BRWD1, PKIG, SUN2, RNF32-DT, LY6G5C, IGFBP4, RAB11FIP2, UBE3D, TMEM87B, FAR2, DNASE1L1, LRRC37A5P, RPL11P3, ELOVL3, ABCA4, SLC66A2, AC012555.2, DCAF1, NKIRAS1,
RPS2P46, AC091096.1, CDC25A, BCL7A, GNA13, INTU, PAIP1, UFD1-AS1, TTL, CFAP298-TCP10L, FAM47E-STBD1, DGAT2-DT, TES, AC004875.1, PDXDC1, AL157884.2, ZNF727, ENSG00000213160, ENSG00000260735, KLF10, HIGD1A, LOC124904642, ENSG00000280326, RABGEF1, Z94721.1,
ADAM20, IGDCC4, HSPA5, HMGN1P15, C19orf47, ZNF835, GLMN, LYRM1, CHD8, SSR3, CYP51A1-AS1, AC114489.1, KIF25, ENSG00000257604, JPH2, LRP1-AS, ENSG00000158747, SLC30A5, AC073508.3, SAMM50, SRRM1, KCNJ8, PYM1, SLC35F4, MARK3,
GTF2E1, GEMIN6, AP003064.2, RPL23AP42, CBX3, CHST12, CEP83-DT, LRP4, CRELD1, ALG12, ZNF616, PI15, SNORA2C, RAB40C, ARL14EP, DOK1, FMO6P, THUMPD2, RIGI, PLBD1, OR2AG1, GM2A, ENSG00000258446, SCMH1, PHF14,
FIBCD1, NFXL1, YAE1, EMC3, ENSG00000262099, ENSG00000236021, ENSG00000224647, RAB7A, CCAR2, MNS1, ENSG00000255427, LINC01614, HTR2A-AS1, PIGP, SAMD9, FHAD1-AS1, RASA4, ARRDC3-AS1, FZD3, ENSG00000272146, LINC02709, AGTR1, SLC25A10, METTL18, ENSG00000273433,
TAF4, ENSG00000267858, PAFAH2, DHH-AS1, WDFY1, RNU7-1, STPG1, LOC124902827, KIZ, ABCA11P, GRAMD1A, NSA2, FAM178B, PDLIM4, TAPT1, ENSG00000274173, ANP32A, SLC38A7, ENSG00000253841, MANBA, CCDC9, ENSG00000254212, ENSG00000260641, CCDC137P1, AC008250.2
